GO0060670 branching involved in labyrinthine layer morphogenesis
Mus musculus, miEAA, miRWalk GO mature

microRNAs (4):
- mmu-miR-466l-3p
- mmu-mir-483
- mmu-miR-483-5p
- mmu-miR-758-3p
